autosomal dominant intellectual developmental disorder 72
Danio rerio, Alliance of Genome Resources disease annotations

An autosomal dominant intellectual developmental disorder characterized by developmental delay, predominant speech delay, autistic or attention-deficit/hyperactivity disorder features, overfriendliness, generalized hypotonia, overweight/obesity, and dysmorphic features that has material basis in heterozygous mutation in the SRRM2 gene on chromosome 16p13.

Identifier: DOID:0061045
Synonyms: intellectual developmental disorder, autosomal dominant 72; MRD72
Parent terms: is a autosomal dominant intellectual developmental disorder
Evidence codes: IEA electronic annotation

Associated genes (1):
- srrm2 (serine/arginine repetitive matrix 2): implicated via orthology, IEA based on SRRM2 (Hsa)
